GO term: water channel activity
Species: Dictyostelium discoideum
Database: Gene Ontology annotations
Description: Enables the energy-independent facilitated diffusion of water through a transmembrane aqueous pore or channel.
Identifier: GO:0015250
Parent terms: is a water transmembrane transporter activity; is a channel activity
Aspect: molecular function
Evidence codes: IBA biological aspect of ancestor

Genes annotated directly: enables, IBA (5):
DDB_G0290691, wacA, aqpA, DDB_G0279443, DDB_G0274209
